GO term: regulation of cholesterol efflux
Species: Rattus norvegicus
Database: Gene Ontology annotations
Description: Any process that modulates the frequency, rate or extent of cholesterol efflux. Cholesterol efflux is the directed movement of cholesterol, cholest-5-en-3-beta-ol, out of a cell or organelle.
Identifier: GO:0010874
Parent terms: is a regulation of cholesterol transport
Regulates: regulates cholesterol efflux
Child terms with annotated genes: positive regulation of cholesterol efflux (26); negative regulation of cholesterol efflux (27)
Aspect: biological process
Evidence codes: IBA biological aspect of ancestor; IEA electronic annotation; ISO sequence orthology; ISS sequence or structural similarity

Genes annotated directly (7):
- Abca5 (ATP binding cassette subfamily A member 5): involved in, ISS; IEA; ISO
- Abca8 (ATP binding cassette subfamily A member 8): involved in, ISO
- Lamtor1 (late endosomal/lysosomal adaptor, MAPK and MTOR activator 1): involved in, ISS; ISO
- Lamtor1l1 (late endosomal/lysosomal adaptor, MAPK and MTOR activator 1 like 1): involved in, ISS; ISO
- Naxe (NAD(P)HX epimerase): involved in, ISS; IEA; ISO
- Ttc39b (tetratricopeptide repeat domain 39B): involved in, ISS; IBA; ISO
- Ttc39d (tetratricopeptide repeat domain 39D): involved in, IBA

Further genes annotated to more specific terms (50):
- Mir128-1 (microRNA 128-1)
- Mir19b1 (microRNA 19b-1)
- Mir148a (microRNA 148a)
- Nr1h2 (nuclear receptor subfamily 1, group H, member 2)
- Ces1d (carboxylesterase 1D)
- Abca2 (ATP binding cassette subfamily A member 2)
- Ptch1 (patched 1)
- Mir144 (microRNA 144)
- Cav1 (caveolin 1)
- Mir19b2 (microRNA 19b-2)
- Pla2g10 (phospholipase A2, group X)
- Abca3 (ATP binding cassette subfamily A member 3)
- Mir9-1 (microRNA 9-1)
- Mir33 (microRNA 33)
- Abcg4 (ATP binding cassette subfamily G member 4)
- Nr1h3 (nuclear receptor subfamily 1, group H, member 3)
- Mir17 (microRNA 17)
- Apoa1 (apolipoprotein A1)
- Nfkb1 (nuclear factor kappa B subunit 1)
- Pltp (phospholipid transfer protein)
- Pon1 (paraoxonase 1)
- Pparg (peroxisome proliferator-activated receptor gamma)
- Shh (sonic hedgehog signaling molecule)
- Abca7 (ATP binding cassette subfamily A member 7)
- Lrp1 (LDL receptor related protein 1)
- Mir9-3 (microRNA 9-3)
- Sirt1 (sirtuin 1)
- Mir128-2 (microRNA 128-2)
- Apoe (apolipoprotein E)
- Gps2 (G protein pathway suppressor 2)
- Mir130b (microRNA 130b)
- Mir145 (microRNA 145)
- Srebf2 (sterol regulatory element binding transcription factor 2)
- Mir27b (microRNA 27b)
- Mapk3 (mitogen activated protein kinase 3)
- Mir9-2 (microRNA 9-2)
- Mir27a (microRNA 27a)
- Eepd1 (endonuclease/exonuclease/phosphatase family domain containing 1)
- Abca12 (ATP binding cassette subfamily A member 12)
- Trem2 (triggering receptor expressed on myeloid cells 2)
- Adipoq (adiponectin, C1Q and collagen domain containing)
- Egf (epidermal growth factor)
- Mir301b (microRNA 301b)
- Abca1 (ATP binding cassette subfamily A member 1)
- Abcg1 (ATP binding cassette subfamily G member 1)
- Mir206 (microRNA 206)
- Mir106a (microRNA 106a)
- Zdhhc8 (zDHHC palmitoyltransferase 8)
- Irak1 (interleukin-1 receptor-associated kinase 1)
- Mir93 (microRNA 93)
